ZBTB4 (zinc finger and BTB domain containing 4)
Homo sapiens, ChIP-Atlas target genes

Method: ChIP-seq peaks within 5 kb of the transcription start site, averaged over public experiments; at most 1,000 genes are listed

Genes ranked by mean peak score (1000):
NPAS4, MTRNR2L1, FRG2C, XKR7, IQSEC3, DUX4, DNAJB4, INSM2, WDR74, FRG2, NKX1-1, HTR5A, H1-2, RAB37, H2BC5, H1-4, PTPN6, C12orf57, MTRNR2L2, MSH3, DHFR, LIN28A, TMEM107, MTRNR2L8, H4C11,
NGDN, CELSR3, H4C12, FAM24A, ADAP1, PHF23, DVL2, COL23A1, CPLX2, RANBP3, CCDC200, DHX40, GCFC2, CHGB, ABCC6, DTD2, PAQR9, POLDIP3, SIRT4, H4C8, MCOLN1, HECTD1, H1-3, BAX, WASHC2C,
GLRA1, AATF, HEMK2, PICALM, PLD3, C19orf47, BARHL1, MTF2, CTDSPL, TRMO, MED23, PROCR, L1CAM, ZNF292, DHRS4L2, RPL31, CYP20A1, E2F6, VPS33A, RBM28, STX16, SMIM17, PHF3, FANCL, SLC7A6OS,
RSPH3, PRMT7, POLE2, KLHDC1, LAMP1, VPS29, RAD9B, ALG1, RPS7, CASC3, PEX3, ADAT2, STAT3, RWDD1, USP17L5, USP17L30, USP17L29, USP17L28, USP17L27, USP17L26, USP17L25, USP17L24, CCNL1, ANKRD36C, KAT5,
H4C3, H1-6, DENND6A, HEXA, RBM15, UBE2Q1, PKP4, CCDC148, OR2T1, FN3K, SLC16A3, AHI1, NCOA3, CDIP1, PET117, KAT14, TIGD1, EIF4E2, NRL, DCAF11, LRRC59, EMC2, TRAPPC2L, GALNS, KLHL12,
KCNH7, BAIAP2, RAD9A, LEMD3, PCNA, TMEM278, SPATA20, MRPL3, ANKRD65, SLC25A21, SAYSD1, SNRPB2, RRP1B, HSF2BP, WASHC2A, UNC93A, DHDDS, MRPL27, EME1, USPL1, HMGB1, AARS2, FAM227B, DTWD1, SNRPB,
VRK2, H2BC11, H2AC11, VPS35L, GTF2H2C, OSGEP, APEX1, KATNA1, RAB3GAP2, POLE4, DNAH14, H4C15, H4C14, SPATA25, NEURL2, CTSA, TMEM106B, PLEKHM3, ZNF367, WTAP, SOD2, POLR2J3, MARCHF7, CCDC66, MFF,
H4C2, H3C2, SLC7A5, KDM3A, ATP6V1G1, GTF3C3, MARCHF8, BANP, MAMDC2, GTF2H2C_2, UTP11, PGRMC2, SLC25A32, DCAF13, CDC73, C14orf93, NUF2, GTF2H2, COPS7B, NHLRC1, HACL2, RANBP2, SNAP25, H2AC4, KIAA1586,
ARL6IP1, ZC3H6, SLC33A1, HEATR5A, COX16, RSPRY1, PSME3IP1, TOM1L2, DRC3, IFT70A, RAB5A, EFHB, VTA1, TMEM230, NMBR, ZFYVE27, CPQ, YPEL3, TBX6, POLR3E, DDX1, ZNF337, ANKAR, UFL1, RNF103-CHMP3,
RMND5A, PHF11, H3C8, H2BC10, UBE2B, CDKL3, SUPV3L1, GOPC, ABCA3, SLC35A3, LDAH, PSMF1, GCLC, PMS2, ATP5MC2, AIMP2, H4C7, H3C7, H2BC9, DDX18, NOL11, KDM4C, RTBDN, ZPBP2, INTS12,
IKZF3, IBA57, GSTCD, ANKRD36, H3C3, H2BC3, ARIH1, MDP1, HSPE1-MOB4, HSPE1, HSPD1, H3C13, H2BC18, CHMP4A, ZNF84, ILF3, DCP1B, DCP1A, CMTR2, TADA1, SGO1, THUMPD2, RBM45, PDE11A, EVI5,
AAR2, NME1-NME2, NME1, SCFD1, NUBP1, MXD1, TCAIM, NET1, LTB4R, CIDEB, MET, CEP295, NBPF1, UMPS, KANSL3, FER1L5, DUS1L, EDEM2, MSL2, ARFGEF2, PTPRN, CRNKL1, CFAP61, WDR35, RFC1,
PSMD9, HPD, USP40, SPOP, TCEA2, MOB4, TRPC4AP, STX18, UCKL1, SCAF11, FOXN2, ZNF23, ZCCHC3, CCDC43, ATP5F1E, ZCWPW2, AZI2, RMDN2, MTX2, TNPO2, EIF5A2, TEX46, RPL37, KDM1A, ERBB2,
COMMD2, ZC3H15, SCAND1, CERS6, THUMPD1, RNASEK, BACC1, RPS6, SMIM26, PIK3R3, HPS5, GTF2H1, NOL7, MORC2, MRPS31, PLAAT4, COPS8, RGS1, EPS8, SGO2, GINS1, PUM3, NUP188, LCLAT1, DOLK,
C15orf40, RTTN, PMVK, CFLAR, SP1, SLC60A2, CCDC83, UGGT1, TAOK2, NOB1, FITM2, TEX14, RAD51C, PTP4A2, MNAT1, DYNLT2, GOT2, ERMARD, VPS16, PCED1A, CRLS1, ZCCHC7, SLC25A36, TRDMT1, NDUFS7,
PDE6D, COMMD1, ATP6V1H, TM9SF1, SECISBP2L, MRPL44, EPHA10, RAB5IF, RAB11B, TINF2, CNPY3, ZNF789, TRMT6, PRMT5, MTERF1, MCM8, LATS1, COMMD4, ATR, PBX3, ANK1, SLC25A13, SEC23A, RABGGTA, NAPEPLD,
MRPS23, RHBDD1, EFCAB13, RIMOC1, STAT1, MRPL40, HIRA, FDX2, PRR3, GNL1, GMCL1, OPRL1, MED31, LKAAEAR1, C17orf100, SF3A3, PIGF, CRIPT, ARL4A, AGPS, TCFL5, IPO4, HBS1L, CCDC59, IRF9,
HPCA, NDUFAF6, SDHAF3, PRKAR1A, RPA2, FAM177A1, SCGN, LOC112694756, DHPS, DCAF10, IL1RAP, CIMIP6, ANKEF1, ESCO1, C10orf88, H3C15, H3C14, H2AC19, H2AC18, TASOR, PTPN4, METTL9, CCL20, SPAAR, RNF43,
CHD2, VAC14, SUMF2, TK2, SNX17, RNF130, EIF2B4, CKLF-CMTM1, CKLF, USP42, STEAP2, GNB2, STT3B, PTP4A1, NHEJ1, NAGK, LUC7L, COCH, SLC6A12, HEATR3, GPN1, CDK5RAP3, CCT4, CCDC121, ZSCAN12,
TRIL, TUBGCP3, TNFRSF21, DNAJC11, ZSCAN30, TMEM242, NOC3L, DNASE1, C6orf89, BRMS1L, PSMD6, TACO1, SKIC2, RTF2, RNASEH1, NELFE, TBX4, ACSL3, EIF4A3, FRA10AC1, ZNF461, ITPRID2, CALM1, WDR43, SRSF7,
AP3S2, WASHC4, FAM20C, LTV1, ASNSD1, ASDURF, APOB, ABCD3, H4C1, ATP9B, ANKRD36B, TIGD6, TEFM, MMADHC, KNOP1, IQCK, HMGXB3, EXOC2, DLGAP3, CEP350, ZNF391, ANO10, ABHD5, NABP1, EEF2,
DARS1, H4C5, CDK5RAP1, ZSWIM7, TTC19, SIK2, MIS18BP1, COQ9, CIAPIN1, SMPDL3A, NUCLEOLIN, RPS15A, PSME3, ODC1, G2E3, EIF3CL, EIF3C, TBC1D13, SAR1B, NSUN5, SRP68, GALR2, ZCCHC4, FAABTP, TMEM14A,
SLC17A2, SF3B6, MAPK8IP2, LRP6, FAM228B, SPAG16, RAD50, NECAP2, UTP18, MBTD1, ARID3B, TRMT61B, NUP153, TRIM44, PSMD12, MRPL39, MANBAL, PPP4R3B, PNPT1, OPA1, EBAG9, DUS2, DDX28, CALM2, SMG1,
RBKS, MTIF2, EXD1, COX18, CHP1, BABAM2, UNC50, TRIM26, PHF20, COA5, ASPH, IFT56, DNAH7, ALDH3A2, ACAD9, WWC2, THAP6, SLC44A1, PARP2, PABPN1, LRP2BP, GDAP1, ANKRD37, RPL5, GOSR2,
ZNF721, TDP2, PIGG, DPY19L4, BLOC1S6, AGT, ACOT13, ABCF1, PPP3R1, FBXO4, DYNLRB2, CPPED1, STK4, STEAP1, SLC35B3, RABL2B, HDAC2, TANK, SEPTIN9, FRG1, CSTF1, AURKA, XRCC5, SPATA9, RHOBTB3,
PELI1, DYNC2I1, SRP54, SCGB1C2, PYURF, PIGY, HERC3, ZNF451, UBE2D3, TMX4, FASTKD4, SRSF1, SLC30A6, RAE1, NUDCD3, CISD2, CCDC34, BRD2, OXA1L, NFE2L2, ASNS, UTS2R, PMPCB, MTLN, ZNF620,
UNC80, MRPL16, KIF15, KIAA1143, ATIC, MBIP, HAUS4, ZNF300, PDRG1, ORC2, MPHOSPH6, LDHA, IDH1, ZNF286A, NDUFAF5, MRGPRX3, H2AC16, H1-5, ESF1, CTSL, ZNF554, TMA16, THUMPD3, PROC, POLR2M,
SERINC3, SBNO1, PSMC4, NEURL4, KANK1, IPMK, CNTRL, CISD1, C5, ACAP1, RPS3A, ABCA5, TRMT11, NTSR2, KBTBD7, GET4, MMUT, ID1, CENPQ, UQCC1, TPRKB, SNRPD1, ACVR2A, TMEM186, TIMM13,
PMM2, FBXL5, ZBTB45, WDR27, PMS1, ORMDL1, MRPL38, GPCPD1, GOSR1, EIF2B3, COPS7A, C6orf120, RDH5, MRS2, MFAP3, ITGA7, HINT3, FAM114A2, BLOC1S1, NAA20, LMCD1, FNDC3A, DNAJC16, CASP9, TCF12,
SEC31A, PSMD3, KAAG1, GCA, DCDC2, BPHL, WASHC5, RBM18, NSMCE2, MRRF, BBS5, NBN, C6orf136, TSLIG2, RIOK1, PCNX4, OSBPL8, MFSD1, CAGE1, PAFAH2, WDR36, PPP1R3C, PANK2, NOL10, GAA,
ERCC6L2, ZKSCAN8, SNX5, SH3YL1, RPL37A, PAH, MGME1, ACP1, MIA2, KHSRP, TRIAP1, TCIRG1, SPTLC1, SAMD10, PRPF6, NOLC1, MKRN2OS, MKRN2, JMJD1C, DHX8, TTC23L, MAGOHB, NPIPB6, FBLN7, ERLEC1,
BIRC5, ASB3, STX4, LAMTOR5, ICE2, HMGN3, FZD5, F11, EIF3H, DSN1, CTNNBL1, COA3, CNTD1, ZNF780A, USP32, RETSAT, MRPS33, KDM8, CCDC91, ABT1, USP37, FGFBP3, CNOT9, CDC14B, SIRT5,
SEC62, GSTA4, FBXO38, CCDC126, TASP1, PYGB, PTPRS, PPIL1, MRPS5, MEMO1, EPM2A, COG7, CHEK1, BUD13, ARHGEF12, MED28, KLHL9, ARB2A, CZIB, CWC25, YTHDC1, PPARD, NANP, DIMT1, UCHL5,
RO60, POLR1B, PALB2, NUDT15, DCTN5, IFT70B, TBC1D7-LOC100130357, TBC1D7, PCTP, MAP4K5, F5, CEP120, ATL1, ZSCAN26, ZNF219, ZNF212, SECISBP2, RPIA, MEIG1, MAPK8, HLTF, DCLRE1C, CDC27, UBR3, RIF1,
MRPL33, MRM3, METTL5, IFNAR1, H4C6, H2BC8, H2AC8, GTF3C4, GLOD4, DDX31, WDR11, TSSC4, THADA, TFRC, NMI, ATP7B, ALG11, POLG2, OLA1, GORASP2, ZNF512, TATDN3, NSL1, MRPL58, ACYP2,
SEMA3B, PPM1D, MORN2, LSM12, L3MBTL1, G6PC3, DHX57, ACSM1, SFPQ, PSMD5, PREPL, NADK2, L3HYPDH, JKAMP, CRYM, CITED2, CAMKMT, ZNF322, SULT6B1, SLC9B1, CEBPZOS, ZNF2, THOC1, SLC36A1, DKK1,
TOMM22, NFU1, SACK1D, NFAT5, HNF4G, FASTKD2, DCPS, CTNNB1, ATRN, AIP, TBC1D15, RPS10-NUDT3, RPS10, LOC102724265, KIF16B, EIF2D, DHX34, ALG10B, AFF4, ZBTB9, TMX1, SEMA6A, RPL22L1, RBM12, IRF2BP2,
HEY1, DPH3P1, CPNE1, RPLP1, P4HA1, NR0B2, NME6, FST, CCDC88A, TTC32, SLC25A46, SEC14L1, RLF, RINT1, NXF1, CLK1, CEP135, ZNG1F, ZNG1E, ZNG1C, WDR89, TTI1, RPRD1B, HIBCH, FBXW2,
CROT, C14orf119, AGRN, ACIN1, SPNS1, RETREG2, RAB10, PHOSPHO2, PA2G4, MPHOSPH10, METTL2A, MCEE, CNPPD1, CFAP210, TRAK2, STRADB, SIRT1, RPGRIP1L, NFE2L1, FTO, CHD1, B3GNT2, ADK, ABCB6, SNX6,
SCN9A, RNF145, RNF103, IGFBP2, EAPP, LOC102724652, CRYAA, C19orf53, ZNF780B, SEC14L4, PRDM7, NT5DC1, MTMR2, ERCC5, CCNT1, RC3H2, FH, ZNF18, UQCC2, TOMM5, SPG11, SIGLEC10, PRMT2, PIKFYVE, PDE1C
